microRNA set: SIPA1
Species: Homo sapiens
Database: miEAA, miRTarBase mature

microRNAs (25):
hsa-miR-4728-5p hsa-miR-7106-5p hsa-miR-3689c hsa-miR-6777-5p hsa-miR-663a hsa-miR-542-5p hsa-miR-6780a-5p hsa-miR-6779-5p hsa-miR-3689b-3p hsa-miR-7704 hsa-miR-6787-5p hsa-miR-6825-5p hsa-miR-6883-5p hsa-miR-661 hsa-miR-149-3p hsa-miR-1908-5p hsa-miR-1273h-5p hsa-miR-26b-5p hsa-miR-3192-5p hsa-miR-766-5p hsa-miR-6785-5p hsa-miR-3689a-3p hsa-miR-6889-5p hsa-miR-30b-3p hsa-miR-6799-5p
